# TG(18:2(9Z,12Z)/18:2(9Z,12Z)/20:2(11Z,14Z))[iso3]

Organism: Homo sapiens
Source: Harmonizome dataset HMDB Metabolites of Enzymes
Set type: metabolite
Association: protein-metabolite associations by manual literature curation
Measurement: association by literature curation

Genes (26):
- APOC2 (apolipoprotein C2)
- CEL (carboxyl ester lipase)
- CES1 (carboxylesterase 1)
- DGAT1 (diacylglycerol O-acyltransferase 1)
- DGAT2 (diacylglycerol O-acyltransferase 2)
- GPAT3 (glycerol-3-phosphate acyltransferase 3)
- LIPC (lipase C, hepatic type)
- LIPE (lipase E, hormone sensitive type)
- LIPF (lipase F, gastric type)
- LIPG (lipase G, endothelial type)
- LPL (lipoprotein lipase)
- MGLL (monoglyceride lipase)
- MOGAT1 (monoacylglycerol O-acyltransferase 1)
- MOGAT2 (monoacylglycerol O-acyltransferase 2)
- MOGAT3 (monoacylglycerol O-acyltransferase 3)
- MTTP (microsomal triglyceride transfer protein)
- P4HB (prolyl 4-hydroxylase subunit beta)
- PLB1 (phospholipase B1)
- PLIN4 (perilipin 4)
- PNLIP (pancreatic lipase)
- PNLIPRP1 (pancreatic lipase related protein 1)
- PNLIPRP2 (pancreatic lipase related protein 2 (gene/pseudogene))
- PNLIPRP3 (pancreatic lipase related protein 3)
- PNPLA2 (patatin like domain 2, triacylglycerol lipase)
- PNPLA3 (patatin like domain 3, 1-acylglycerol-3-phosphate O-acyltransferase)
- PNPLA4 (patatin like domain 4, phospholipase and triacylglycerol lipase)

Link: http://www.hmdb.ca/metabolites/HMDB10491
